# PMC3102637-1471-2105-12-99-S2.XLSX-11 Sigpathways In AA P 0 001-Unnamed 21 TEAD1

Organism: Homo sapiens
Source: Enrichr library Rummagene transcription factors
Set type: gene sets mined from supplementary tables of open-access papers
Resource: https://rummagene.com/

Genes (11):
DPYSL2 COL6A1 GRIN2D CHRNA5 CACNG4 ST6GALNAC1 ADRA1D GNAI1 CPB1 GRIA1 PLA2G4E

Study: PMC3102637
